Transmembrane protein PVRIG (PVRIG)
Therapeutic Target Database, clinical trial target

Gene: PVRIG
Synonyms: CD112 receptor; CD112R; Poliovirus receptor-related immunoglobulin domain-containing protein
Function: Cell surface receptor for NECTIN2. May act as a coinhibitory receptor that suppresses T-cell receptor-mediated signals. Following interaction with NECTIN2, inhibits T-cell proliferation. Competes with CD226 for NECTIN2-binding.

Drugs by highest clinical status
Phase 1: COM701; GSK4381562
